Gene set: Oval Face
Species: Homo sapiens
Database: Harmonizome dataset DisGeNET Gene-Phenotype Associations
Description: A face with a rounded and slightly elongated outline. (Human Phenotype Ontology, HP_0000300)
Link: https://www.disgenet.org/browser/0/1/0/C1849025
Set type: phenotype
Association: gene-phenotype associations curated from genetic association studies
Measurement: genetic association by data aggregation from genome-wide association and other genetic association studies

Genes (14):
ATP6V1A, B3GALT6, CASK, CNTN1, EBF3, HNRNPK, HYOU1, NFIX, PEX6, PUF60, SH2B1, SOX18, TP63, TSPEAR
